Organism: Homo sapiens
Source: Rat Genome Database disease ontology annotations
Evidence codes: IAGP association of genotype and phenotype

Genes annotated directly (1):
- VPS11 (VPS11 core subunit of CORVET and HOPS complexes): IAGP from ClinVar; IAGP from OMIM; IAGP from ClinVar PMID:25741868; 1 more

Disease: dystonia 32
A dystonia characterized by onset of symptoms in adulthood, sustained or intermittent muscle contractions causing abnormal movements or posturing. The disorder is slowly progressive with eventual generalized involvement of the limbs, trunk, neck, and larynx, resulting in dysarthria and dysphagia. Brain imaging may show abnormalities in the basal ganglia that has material basis in homozygous mutation in the VPS11 gene on chromosome 11q23.
Identifier: DOID:0060939
Synonyms: DYT32
Parent terms: is a autosomal recessive disease; is a dystonia
